Clathrin-dependent Endocytosis (GO:0072583)
Homo sapiens, Enrichr library GO Biological Process 2026

Set type: genes annotated to a Gene Ontology biological process
Resource: http://www.geneontology.org/

Genes (32):
AP2A1, AP2A2, AP2B1, AP2M1, AP2S1, ARHGEF37, CANX, CLTA, CLTB, CLTC, DLL1, DNAJC6, DNM1, FCHO1, FCHO2, FCHSD2, FNBP1L, GAK, GAS7, GPR107, INPP5F, ITSN1, ITSN2, LMBRD1, MAGI2,
PICALM, PIP5K1C, SCYL2, SIGLEC1, SNAP91, STON1, STON2
